GO term: exocytosis
Species: Saccharomyces cerevisiae S288C
Database: Gene Ontology annotations
Description: A process of secretion by a cell that results in the release of intracellular molecules (e.g. hormones, matrix proteins) contained within a membrane-bounded vesicle. Exocytosis can occur either by full fusion, when the vesicle collapses into the plasma membrane, or by a kiss-and-run mechanism that involves the formation of a transient contact, a pore, between a granule (for example of chromaffin cells) and the plasma membrane. The latter process most of the time leads to only partial secretion of the granule content. Exocytosis begins with steps that prepare vesicles for fusion with the membrane (tethering and docking) and ends when molecules are secreted from the cell.
Identifier: GO:0006887
Synonyms: vesicle exocytosis
Parent terms: is a vesicle-mediated transport; is a secretion by cell
Child terms with annotated genes: exocytic process (8)
Aspect: biological process
Evidence codes: IBA biological aspect of ancestor; IDA direct assay; IEA electronic annotation; IGI genetic interaction; IMP mutant phenotype; IPI physical interaction; TAS traceable author statement

Genes annotated directly (30):
- SEC10 (exocyst subunit SEC10): involved in, IMP PMID:6996832; IBA
- SEC15 (Rab GTPase-binding exocyst subunit SEC15): involved in, IMP PMID:6996832; IBA
- SWH1 (oxysterol-binding protein related protein SWH1): involved in, IGI with OSH7 PMID:17004323; IGI with OSH3 PMID:17004323; IGI with OSH6 PMID:17004323; IGI with OSH2 PMID:17004323; 5 more
- OSH6 (oxysterol-binding protein OSH6): involved in, IGI with SWH1 PMID:17004323; IGI with OSH7 PMID:17004323; IGI with OSH3 PMID:17004323; IGI with OSH2 PMID:17004323; 5 more
- SEC1 (Sec1p): involved in, IMP PMID:10427089; IPI with SEC9 PMID:10427089
- EXO84 (exocyst subunit EXO84): involved in, IGI with SEC5 PMID:10438536; IMP PMID:10438536; IMP PMID:15788396; IEA
- SEC6 (SNARE-binding exocyst subunit SEC6): involved in, IMP PMID:6996832; IEA; IBA
- SRO7 (Rab GTPase-binding protein SRO7): involved in, IMP PMID:10402465; IBA; IEA
- SYT1 (Arf family guanine nucleotide exchange factor SYT1): involved in, IGI with YPT31 PMID:10430582; IGI with YPT32 PMID:10430582; IBA
- YPT32 (Rab family GTPase YPT32): involved in, IMP PMID:9151665; IBA; IEA
- MSB4 (Rab GTPase-activating protein MSB4): involved in, IGI with SEC3 PMID:12913108; IGI with SEC9 PMID:12913108; IGI with MSB3 PMID:12913108; IEA
- SEC2 (guanine nucleotide exchange factor SEC2): involved in, IMP PMID:12045183
- OSH3 (oxysterol-binding protein related protein OSH3): involved in, IGI with SWH1 PMID:17004323; IGI with OSH7 PMID:17004323; IGI with OSH6 PMID:17004323; IGI with OSH2 PMID:17004323; 4 more
- OSH7 (oxysterol-binding protein related protein OSH7): involved in, IGI with SWH1 PMID:17004323; IGI with OSH3 PMID:17004323; IGI with OSH6 PMID:17004323; IGI with OSH2 PMID:17004323; 5 more
- EXO70 (GTP-Rho binding exocyst subunit EXO70): involved in, IGI with SEC4 PMID:15583030; IGI with SEC1 PMID:15583030; IMP PMID:17339375; IGI with SEC3 PMID:17717527; 2 more
- MSB3 (Rab GTPase-activating protein MSB3): involved in, IGI with SEC3 PMID:12913108; IGI with SEC9 PMID:12913108; IGI with MSB4 PMID:12913108; IEA
- MYO3 (myosin 3): involved in, TAS PMID:10652251; IEA
- SRO77 (putative Rab GTPase-binding protein SRO77): involved in, IGI with SEC9 PMID:10402465; IBA; IEA
- MYO5 (myosin 5): involved in, TAS PMID:10652251; IEA
- OSH2 (oxysterol-binding protein related protein OSH2): involved in, IGI with SWH1 PMID:17004323; IGI with SEC3 PMID:17004323; IGI with OSH7 PMID:17004323; IGI with OSH3 PMID:17004323; 10 more
- YPT31 (Rab family GTPase YPT31): involved in, IMP PMID:9151665; IBA; IEA
- SEC8 (exocyst subunit SEC8): involved in, IMP PMID:6996832; IEA; IBA
- SEC9 (Sec9p): involved in, IGI with SEC3 PMID:12913108; IGI with MSB3 PMID:12913108; IGI with MSB4 PMID:12913108; IBA
- SEC5 (exocyst subunit SEC5): involved in, IGI with SEC4 PMID:15583030; IGI with SEC1 PMID:15583030; IMP PMID:6996832; IEA; 1 more
- SEC4 (Rab family GTPase SEC4): involved in, IDA PMID:15772160; IBA
- HES1 (oxysterol-binding protein related protein HES1): involved in, IGI with SWH1 PMID:17004323; IGI with OSH7 PMID:17004323; IGI with OSH3 PMID:17004323; IGI with OSH6 PMID:17004323; 4 more
- SNC1 (SNAP receptor SNC1): involved in, IMP PMID:9195971; IEA
- KES1 (oxysterol-binding protein KES1): involved in, IGI with SWH1 PMID:17004323; IGI with SEC3 PMID:17004323; IGI with OSH7 PMID:17004323; IGI with OSH3 PMID:17004323; 9 more
- SNC2 (SNAP receptor SNC2): involved in, IMP PMID:9195971; IEA
- SEC3 (GTP-Rho binding exocyst subunit SEC3): involved in, IGI with SEC9 PMID:12913108; IGI with MSB3 PMID:12913108; IGI with MSB4 PMID:12913108; IDA PMID:15772160; 4 more

Genes annotated directly: involved in, IBA (4):
RCY1 SPO20 SSO1 SSO2

Further genes annotated to more specific terms (3):
- BOI1 (Boi1p)
- BOI2 (Boi2p)
- NYV1 (Nyv1p)
